# Neurexins (NRXN)

Organism: Homo sapiens
Source: HGNC gene groups

Neurexin (NRXN) is a presynaptic protein that helps to connect neurons at the synapse. They are located mostly on the presynaptic membrane and contain a single transmembrane domain. The extracellular domain interacts with proteins in the synaptic cleft, most notably neuroligin, while the intracellular cytoplasmic portion interacts with proteins associated with exocytosis. Neurexin and neuroligin 'shake hands,' resulting in the connection between the two neurons and the production of a synapse. Neurexins mediate signaling across the synapse, and influence the properties of neural networks by synapse specificity. Neurexins were discovered as receptors for α-latrotoxin, a vertebrate-specific toxin in black widow spider venom that binds to presynaptic receptors and induces massive neurotransmitter release. In humans, alterations in genes encoding neurexins are implicated in autism and other cognitive diseases, such as Tourette syndrome and schizophrenia.    References: PMID:29100073.

Members (3):
- NRXN3 (neurexin 3)
- NRXN2 (neurexin 2)
- NRXN1 (neurexin 1)

Further genes annotated to more specific terms (7):
- CNTNAP3C (contactin associated protein family member 3C)
- CNTNAP3 (contactin associated protein family member 3)
- CNTNAP3B (contactin associated protein family member 3B)
- CNTNAP2 (contactin associated protein 2)
- CNTNAP1 (contactin associated protein 1)
- CNTNAP5 (contactin associated protein family member 5)
- CNTNAP4 (contactin associated protein family member 4)

Identifier: HGNC group 1582
Child terms with annotated genes: Contactin associated protein family (CNTNAP) (7)
